# PE(18:4(6Z,9Z,12Z,15Z)/20:2(11Z,14Z))

Organism: Homo sapiens
Source: Harmonizome dataset HMDB Metabolites of Enzymes
Set type: metabolite
Association: protein-metabolite associations by manual literature curation
Measurement: association by literature curation

Genes (42):
- PLA2G10 (phospholipase A2 group X)
- PLA2G4A (phospholipase A2 group IVA)
- CEPT1 (choline/ethanolamine phosphotransferase 1)
- NAPEPLD (N-acyl phosphatidylethanolamine phospholipase D)
- PLD3 (phospholipase D family member 3)
- PLSCR4 (phospholipid scramblase 4)
- ATP10D (ATPase phospholipid transporting 10D (putative))
- ATP8B4 (ATPase phospholipid transporting 8B4 (putative))
- PLTP (phospholipid transfer protein)
- PLSCR1 (phospholipid scramblase 1)
- PLA2G12B (phospholipase A2 group XIIB)
- PLD4 (phospholipase D family member 4)
- SELENOI (selenoprotein I)
- PLD2 (phospholipase D2)
- ATP8A1 (ATPase phospholipid transporting 8A1)
- ATP11B (ATPase phospholipid transporting 11B (putative))
- ATP8A2 (ATPase phospholipid transporting 8A2)
- ATP8B3 (ATPase phospholipid transporting 8B3)
- ATP9A (ATPase phospholipid transporting 9A)
- PLSCR2 (phospholipid scramblase 2)
- PLA2G3 (phospholipase A2 group III)
- PEBP1 (phosphatidylethanolamine binding protein 1)
- PLA2G2F (phospholipase A2 group IIF)
- PISD (phosphatidylserine decarboxylase)
- PLA2G5 (phospholipase A2 group V)
- ATP10A (ATPase phospholipid transporting 10A (putative))
- PEBP4 (phosphatidylethanolamine binding protein 4)
- ABHD4 (abhydrolase domain containing 4, N-acyl phospholipase B)
- ATP10B (ATPase phospholipid transporting 10B (putative))
- PEMT (phosphatidylethanolamine N-methyltransferase)
- PLA2G2E (phospholipase A2 group IIE)
- PLD1 (phospholipase D1)
- PLA2G6 (phospholipase A2 group VI)
- PLA2G2D (phospholipase A2 group IID)
- ATP11A (ATPase phospholipid transporting 11A)
- PLA2G1B (phospholipase A2 group IB)
- ATP8B1 (ATPase phospholipid transporting 8B1)
- PLSCR5 (phospholipid scramblase family member 5)
- PLSCR3 (phospholipid scramblase 3)
- ATP8B2 (ATPase phospholipid transporting 8B2)
- PLA2G4B (phospholipase A2 group IVB)
- ATP11C (ATPase phospholipid transporting 11C (ATP11C blood group))

Link: http://www.hmdb.ca/metabolites/HMDB09198
